# Truncal titubation

Organism: Homo sapiens
Source: Human Phenotype Ontology gene annotations

Tremor of the trunk in an anterior-posterior plane at 3-4 Hz.

Genes with this phenotype in their diseases (8):
- ACBD5 (acyl-CoA binding domain containing 5): retinal dystrophy with leukodystrophy (OMIM:618863, 1/1)
- TPP1 (tripeptidyl peptidase 1): autosomal recessive spinocerebellar ataxia 7 (OMIM:609270, 1/1)
- SLC19A3 (solute carrier family 19 member 3): biotin-responsive basal ganglia disease (OMIM:607483, 2/10)
- HYCC1 (hyccin PI4KA lipid kinase complex subunit 1): leukodystrophy, hypomyelinating, 5 (OMIM:610532, 9/10)
- ITPR1 (inositol 1,4,5-trisphosphate receptor type 1): spinocerebellar ataxia type 29 (OMIM:117360, 2/4)
- BRAT1 (BRCA1 associated ATM activator 1): neurodevelopmental disorder with cerebellar atrophy and with or without seizures (OMIM:618056)
- FLVCR1 (FLVCR choline and heme transporter 1): Posterior column ataxia-retinitis pigmentosa syndrome (ORPHA:88628, occasional)
- THG1L (tRNA-histidine guanylyltransferase 1 like): spinocerebellar ataxia, autosomal recessive 28 (OMIM:618800, 1/6)

Identifier: HP:0030147
Parent terms: is a Titubation
